Factor: PTEN (phosphatase and tensin homolog)
Organism: Homo sapiens
Source: ChIP-Atlas target genes
Method: ChIP-seq peaks within 1 kb of the transcription start site, averaged over public experiments; at most 1,000 genes are listed

Genes ranked by mean peak score (999):
PTEN KLLN ZNF341 FANK1 NFAT5 NFYB PDCD6 NPY4R ARHGAP39 GAGE8 GAGE2E GAGE2D GAGE13 PLEKHG4B VSTM5 GAGE7 GAGE6 GAGE5 GAGE4 GAGE12I GAGE12F GAGE12B PTPN20 CEP72 NNT
CFAP90 STAT3 PTPMT1 CELF1 SRPRB GTF2IRD2B LIFR NOTCH2NLB BASP1 UBE3C DUX4 ICE1 KAT6A NUDT4 TRIP13 BRD9 NBPF1 RSPH10B2 RSPH10B OTULIN RETREG1 MARCHF6 SDHA CCDC127 DTX2
WDR43 FOLH1 POTEB ARHGEF5 NIM1K UBE2QL1 PRLR PAXBP1 NOTCH2NLC KRTAP2-4 ANKH DEUP1 GRM5 KANSL1 KRTAP2-1 SLC39A13 NOX4 RICTOR MTRR FASTKD3 FBXL7 NOTCH2 LRRC14B OSMR SMCO4
ENOSF1 CCL28 ZNF839 MRPL36 CLPTM1L AIF1L EXOC3 MTMR12 ROPN1L TTLL11 CERS3 SRD5A1 SYT15 EGFLAM FNBP4 RAPGEF1 SLC12A7 RASA4B CDH6 LGR4 NOTCH2NLA LOC102724488 HGH1 CLIP1 AARD
SEMA4B LRRC8A KYAT1 TARBP1 CPLANE1 ZPBP GOLPH3 DAP PDE1C SPDYE14 SPDYE10 ARHGEF35 HYCC1 GGTA1 RGPD3 C11orf97 JRK KCNE3 PSMG3 PODXL CCKBR B4GAT1 AHRR HYAL1 DENND1A
BRD3OS PCOLCE2 KRT81 ODF2 NIPBL RASSF5 MAST2 HMCES AGTR1 MAPRE3 KRT72 BCAR3 MARCHF11 SBNO1 PDE4DIP ASCL4 FKBP9 NAT16 MOV10 RAB14 KRTAP2-3 GSN CFAP92 LIMA1 CDC14C
KCP ESRRG SNX16 SH3GLB2 PTGIS CTNNA1 SYP NIBAN2 SALL4 TMEM130 SLC13A3 MAP10 COX4I2 LRRC43 TAB3 SACK1C BIN2 ADAMTS12 TTC28 SEC61G PAIP1 CFAP77 CENPVL2 CENPVL1 TRIM4
SRSF6 FAM237B FAIM MAPRE1 RC3H2 SLC36A4 ITPRIPL1 VCX3B SPTAN1 TPPP STK33 GPRIN2 EID2 ACVR1B ZNF12 TRAF1 SPDYA RASA2 FBXO4 NPHP3 ZNF623 IRF6 NR6A1 CATSPERE PGPEP1L
CD99 SV2B CYREN CNTN2 CMTM2 ZFP64 EDF1 ZNF124 CHLSN WIPI2 SLC15A3 PDXDC1 GATAD1 CST6 NODAL NFASC LAMC3 SLC9A3 IFNAR2 PDZD2 HDAC7 COL2A1 GGT7 AASS RAD54L2
SHISA4 DLK1 CDK16 ATP6AP2 SLC35G5 PTGES2 CKAP5 RPL6 PTPN11 SYT2 RAI14 HBZ RHBG GGPS1 ARID4B ALDH2 UVRAG POM121 SLC2A8 PODXL2 LPCAT1 DRC4 DBNDD1 GPR83 CRYGN
TMEM225B MIMS2 DLC1 ADIPOR1 PXN BAALC PSEN2 BDH1 NTRK1 NPAS2 TMCC1 STRBP LRRC37A3 SYT7 ADCK5 PLEKHA8 ARRDC4 SPEF2 HHAT BEST1 STXBP1 SMARCD3 UBN2 SEPTIN7 PRICKLE1
KBTBD12 COXFA4L3 CR1L CPT2 TMEM132A TBC1D13 SMC4 NBPF12 UBE2V1 RUVBL1 BHLHA15 RALGAPB PON3 OXR1 ARFGEF2 TTC23L PACSIN3 MMP28 POFUT1 PLAGL2 NUDT4B DOCK2 P2RY6 DPH7 ASNS
TOP1 PCNX2 ADCY2 TTPA TRAF5 LEP PDZRN4 LRRD1 SCAI OLFML2A TGM2 PKIG KMT2E ENTPD3 H3C15 H3C14 CCDC63 IRF2BP2 DPP9 FRMD8 DYNC2I2 CR1 CCDC126 NOPCHAP1 PPEF1
MBD3 TUSC3 STEAP2 ZNF287 LRRC32 GASK1A CAMK1 ACTR3B VCX3A TLR5 RPAP3 RIIAD1 ABTB3 ACBD3 SHISAL2A NOXA1 TP53RK PTX3 TMEM108 SYBU SORT1 SMARCD2 RCC1L FAM228A CIZ1
UTP18 MBTD1 TFDP2 LMTK2 PRR23A KRT83 HFM1 FUBP3 TRPC6 QSOX2 PRRG4 SLC30A8 NAP1L4 MTARC2 CCDC22 CACNA1F RBM11 PTMS PHLDA3 GOLGA3 FAN1 EIF3B TMEM203 NDOR1 DENND2B
PRC1 GSK3A ZNF740 TTC9C TRIB1 HNRNPUL2 CSAD LMNA IDH2 KMT2D ADAMTS16 VWA3B TSNARE1 RALB LYST LOC100289561 ICA1 PLAU FBLN7 TSKU NOD1 GID8 DIDO1 UBE2H SLC6A3
GTF3C4 DDX31 SMOC1 EIF4G2 CRCT1 TPH1 SLC15A4 RANBP17 ADAMTSL2 ZNF697 ZNF483 TOR1B SPACA9 SENP5 LAD1 CD34 CASR ASAP1 AK8 SPIRE2 DGKZ TOMM70 RXFP3 PAK1 NPFFR1
LNP1 LIMS2 ZBTB35 VPS26A DISC1 UNC119B TRAPPC14 CR2 ANKRD36B WDR53 UCK1 SDCCAG8 ITSN1 FBXO45 CRYZL1 CEP170 SLC12A8 LONRF2 ZYG11B SESN3 RAB7A HCN1 TMEM71 SLC27A4 PHF20L1
PHETA1 NCOA6 CCT5 BCAP29 ATPSCKMT STRIP1 NMD3 FLYWCH1 CLDN1 ACADS NCBP2AS2 NCBP2 KRTCAP3 CETN1 SLC25A25 SCN11A NAIF1 MEGF9 LDLRAD3 COMMD7 AGPAT2 SCRIB MYO10 ITPKC INSL3
COQ8B CLCC1 CCZ1B AHR SELENOS FMNL3 SURF4 OSBPL2 MTMR9 RP9 MAPK8IP1 TECPR2 PLEKHH2 HNRNPF CINP FAM120C ASZ1 ZNF32 ZDHHC1 OGFR ZZEF1 RNF216 FAM228B CYB5D2 CPSF1
BRI3 C10orf53 ANKRD36C WDR5 SECISBP2 SEC61A1 RHOBTB1 PTGFRN ITCH CYTH3 SEMA5A PPP4R3A IQSEC3 FAM174B CCZ1 CASTOR2 ZNF710 VWA2 SIMC1 HOXC13 CHRNB4 SCYL1 SCTR PIK3R5 NUCKS1
LOC100287896 LIPT2 ACP7 SLC7A2 LHCGR GRK3 FBXW8 CCSER2 TPP2 PCP4L1 EEFSEC C8orf76 RDH14 ACOT12 ZNF22 STK17A NPAS4 GDNF AMPD3 ZC3HAV1L VCL RIMS3 MOGAT3 MAN2A2 ALDH18A1
ACSF3 SLCO2A1 SLC4A8 RHOU MEPCE LRRC75A GALNT6 CNTNAP5 TENT4A F8A3 F8A2 F8A1 EZHIP ECRG4 CELSR2 WBP1 SMARCD1 SLC26A5 POLR2D PINK1 LOX CNPY1 TCP11L1 SYT13 PYGO2
NR4A1 LOC101928120 IGFBP1 GPX7 SP7 RAB21 PAPOLB ARL8A AEBP1 USP20 IQGAP1 CTSF C9orf78 BRINP1 ZNF514 HCFC2 GLT8D2 SLC12A5 RNF10 NCOA5 HEG1 GIGYF1 ENDOG SMNDC1 LRP4
HOMER2 ZBTB34 YWHAB SMIM41 RPH3A RAF1 CFAP100 CENPV TTC13 RABIF RAB22A PPP1R9A P4HA3 OXSR1 GPR75-ASB3 GPR75 CTSV CCDC184 AK1 TLCD5 TBCA SRRM3 SLC2A10 NMNAT3 TMEM127
PRPF40B PHF19 IQUB HCK CREB3L1 CIAO1 TMEM92 RUNDC1 PTGES3L-AARSD1 PTGES3L OTULINL TMEM183BP TAF10 C7orf25 TP63 TMEM178A MAPKAPK5 LRRC49 GALNT18 ERO1B CSF1 IL1RAP DZIP1L SORCS1 NRBP1
SPRN POMC MAP3K8 DIRAS2 CERCAM BRSK1 BRPF1 TMEM131 TMEM117 S1PR3 PLCG2 KIF7 GRIN1 GPR156 DGAT1 TBX21 RGMA NDST2 CD164L2 CCDC146 PHF20 DNAH9 COX8C AZIN1 PLPPR4
HHIPL1 EPN2 DEPTOR ASRGL1 TLCD4 SLC35E2B SEMA3D NES G0S2 ENDOD1 AGK GCN1 FGD1 WASHC2C TRIM33 TMEM61 TKT STK31 SFTPC PRSS50 POMZP3 MLEC LGI3 KLC2 ADCYAP1R1
UBC VMA12 POLDIP2 PLAC9 MPPE1 LRRC58 CALCR ANKRD36 AMOTL1 ACOXL TES HTRA4 FUT7 CHODL CD248 TGIF1 SLC35F3 PPP1CB PON1 NUDT1 MRM2 IDH3A GYPC TXNRD3 PNPLA7
PANX1 MRPL41 MAGIX TARS3 CENPA TJP2 SOX15 RNF187 PRKAR1B MRGPRX3 HVCN1 CFAP74 ADCY1 ZSWIM8 WNT2B IGSF11 ETNK2 CNIH3 ZMYM4 VANGL1 TNS2 DR1 APPL2 SNX31 SIDT1
PPP1R35 KLF5 CYP7B1 CENPVL3 ZXDC PPP2R5C MYBL2 FAM241B COBL ARHGAP42 AHCYL2 PAM16 MVB12B IL36R SOD1 PDIA5 PDE1B ZCCHC8 PDPK1 FLNC CBLC SETX PTPRJ PRRX2 AHCTF1
ZBTB38 RAB3IL1 OPN3 CHML AKR7A3 ZNF862 UBE2D1 PRR23B MYL12B HMGCLL1 CIMIP2C EEIG1 DNAH11 CHST6 CDV3 ZFR2 TSPAN12 TMEM50B SUB1 NIPA1 MTARC1 IFNGR2 CLXN CRACR2A BDNF
TM2D3 SLC41A2 RABL6 PPIA INPP4A BRD3 MCL1 VWCE UAP1L1 TOR2A SLC49A4 PRDM4 PI4K2A CAPN1 ZBTB4 VSNL1 TDRD5 SLC45A3 INPP5E FNBP1 FAM167A B3GALNT2 TMEM248 RNF145 PTCD1
MTCH2 CPSF4 COL5A1 ZSCAN18 SETD3 RNPEP RABL2A HNRNPUL1 DPY19L3 CCNK SERP1 PSPH POTEI LOC107984974 EIF2A CCT6A ACTR5 GBX1 BAIAP2L1 ABTB2 YEATS2 S100A10 RNF149 RAP1A PPM1J
PEAR1 MIA3 GOLM1 B3GAT3 ABHD1 VOPP1 TPST1 TET1 SLC29A3 NTMT1 KIF3B C9orf50 USP24 TIGD3 PFDN4 HERPUD2 GOLGA6L7 ARHGAP29 APBB1IP PORCN PIGX GBGT1 CEP19 ATPAF1 RHPN1
RHOD HMCN2 TRIM17 SFT2D3 SCCPDH RPS6KL1 KCTD3 DYNC1I1 CXorf38 C21orf91 TF SERTAD4 NCAN MAP3K7CL BCAT1 TSPAN2 TP53INP2 RFLNA RELA REEP5 MED14 FH FAM78A CACNA1A TMEM91
TACO1 SOX13 SLX1B SLX1A MGLL HSBP1 GRB10 C1orf115 BOLA2B BOLA2 ZNF773 PREB NDUFS7 FTHL18P FHL3 EP400 E2F2 ANKRD33B TESC SHC3 DENND11 CNN3 SYTL2 MFSD2B IPMK
CISD1 PRRT3 CYLD ANK3 WNT2 TMEM179 SAPCD2 NDN MORC3 DLG1 CHST13 STXBP5L SPTLC2 RPS19 RAB5IF PKN1 HEYL GOLGA8A GDF10 EML1 TEX15 SCUBE2 PCLO MAL ILDR1
FZD6 EMB DIPK1B CYB5R2 TOP6BL YAP1 SEMA3C NIBAN1 ITSN2 WFDC3 POM121C PIWIL2 NUDT11 H1-8 GPR45 DNTTIP1 ADPRH SRPX NUDCD3 KCTD5 ZFR UROD THAP12 MTFR1L HECTD3
GVQW3 BSN ATP2C2 TMEM74 SYN1 SGCZ FES CLASP2 ADCK2 ADAMTS17 TOP1MT LYNX1-SLURP2 LYNX1 KMT5A EPS15 CFAP251 ARRDC1 TRIM58 TECPR1 OTUD3 MMP24OS MMP24-AS1-EDEM2 MAP3K6 FAM3C
